Organism: Saccharomyces cerevisiae S288C
Source: Gene Ontology annotations
Aspect: biological process
Evidence codes: ISS sequence or structural similarity

Genes annotated directly (1):
- KRE28 (Kre28p): involved in, ISS

GO term: regulation of meiosis I spindle assembly checkpoint
Any process that modulates the frequency, rate or extent of the meiosis I spindle assembly checkpoint.
Identifier: GO:1905325
Parent terms: is a regulation of meiosis I; is a regulation of spindle checkpoint; is a regulation of metaphase/anaphase transition of meiotic cell cycle
Regulates: regulates meiosis I spindle assembly checkpoint signaling
